Organism: Arabidopsis thaliana
Source: Gene Ontology annotations
Aspect: molecular function
Evidence codes: IMP mutant phenotype

Genes annotated directly (1):
- UBP5 (ubiquitin-specific protease 5): enables, IMP PMID:38253560

GO term: histone H2A deubiquitinase activity
A histone deubiquitinase that cleaves ubiquitin from a histone H2A protein to which it is conjugated.
Identifier: GO:0140950
Parent terms: is a histone deubiquitinase activity
